Organism: Rattus norvegicus
Source: Gene Ontology annotations
Aspect: cellular component
Evidence codes: EXP inferred from experiment; IBA biological aspect of ancestor; IDA direct assay; IEA electronic annotation; ISO sequence orthology; ISS sequence or structural similarity

Genes annotated directly (24):
- Slu7 (spliceosome associated SLU7): located in, ISS; IEA; ISO; ISS PMID:15181151
- Csnk1a1 (casein kinase 1, alpha 1): located in, IDA PMID:10413673; ISS; IEA; ISO
- Sf3b1 (splicing factor 3b, subunit 1): is active in, IEA; ISO | located in, IEA; ISO
- Srsf2 (serine and arginine rich splicing factor 2): is active in, IBA | located in, IDA PMID:14657346; IDA PMID:8408269; IEA; ISO
- Cdk12 (cyclin-dependent kinase 12): located in, IDA PMID:16537916; IEA; ISO
- Cdc5l (cell division cycle 5-like): located in, IDA PMID:11884640; IEA; ISO
- Ccnl1 (cyclin L1): located in, IDA PMID:11683997; EXP PMID:9651213; IEA; ISO
- Srsf3 (serine and arginine rich splicing factor 3): is active in, IBA; IEA; ISO | located in, IEA; ISO
- Rbm8a (RNA binding motif protein 8A): located in, EXP PMID:16275927; IEA; ISO
- Cdk11bl1 (cyclin-dependent kinase 11B like 1): is active in, ISO | located in, ISO
- Dgkq (diacylglycerol kinase, theta): located in, IDA PMID:15337525; IEA; ISO
- Pias2 (protein inhibitor of activated STAT, 2): located in, EXP PMID:12077349; EXP PMID:9920921; IEA; ISO
- Ccnl2 (cyclin L2): is active in, ISO | located in, ISS; IEA
- Cdk11b (cyclin-dependent kinase 11B): is active in, ISS; ISO | located in, ISO
- Cacnb4 (calcium voltage-gated channel auxiliary subunit beta 4): located in, IDA PMID:28587927
- Ppig (peptidylprolyl isomerase G): located in, EXP PMID:9525923; IEA; ISO
- Adar (adenosine deaminase, RNA-specific): located in, IDA PMID:12665561
- Zc3h14 (zinc finger CCCH type containing 14): is active in, ISO | located in, IDA PMID:21734151; IEA; ISO
- Tardbp (TAR DNA binding protein): located in, IDA PMID:19539030
- Sf3a2 (splicing factor 3A subunit 2): located in, IDA PMID:9016565
- Magoh (mago homolog, exon junction complex subunit): located in, EXP PMID:16275927; IEA; ISO
- Sap30bp (SAP30 binding protein): is active in, ISO | located in, ISO
- Dyrk1a (dual specificity tyrosine phosphorylation regulated kinase 1A): located in, IDA PMID:22767602; IDA PMID:9748265; IEA; ISO
- Iqch (IQ motif containing H): is active in, ISO

Genes annotated directly: located in, IEA; ISO (150):
Abitram, Acin1, Akap8l, Ascc1, Atoh8, Atxn2l, Bcas2, Bclaf1, Bmp2k, Bnip3l, Brd1, Brd2, Cbll1, Cdk13, Cops4, Cpsf6, Cwc22, Cxxc1, Cygb, Dach1, Ddx17, Ddx39b, Ddx5, Dhx15, Dzip1,
Eapp, Eftud2, Ell, Ep400, Exo5, Fancg, Fbxl4, Fev, Fibp, Foxo4, Gcat, Gli3, Glis2, Hdac5, Hnrnpu, Hsbp1, Hsf4, Hspb6, Il16, Ilrun, Kat6a, Kazn, Kif22, Kmt2e, Lpxn,
Luc7l2, Luc7l3, Maml1, Maml3, Mbd1, Mbd4, Mettl3, Msl1, Mtrex, Ndc80, Nfkbiz, Noc3l, Nrde2, Nuggc, Oip5, Pak2, Palb2, Parn, Pcbp1, Pdx1, Phf7, Pin1, Plag1, Pnn, Poli,
Polr2d, Pomp, Ppih, Ppp1cc, Ppp1r16b, Ppp1r8, Ppp4r3a, Ppp4r3b, Prcc, Prkaa1, Prkn, Prpf31, Prpf4, Prpf40a, Prpf8, Pskh1, Rbm11, Rbm15, Rbm15b, Rbm39, Rbm4, Rchy1, Rfxap, Rnf34, Rreb1,
Rsbn1l, Rtel1, Sart1, Sart3, Scnm1, Setd1a, Setd1b, Sf3a1, Sf3b2, Sfmbt2, Sfpq, Sgo1, Smc4, Smc6, Smg7, Snrnp40, Snrnp70, Son, Spop, Sprtn, Srpk1, Srpk2, Srrm1, Srsf10, Srsf4,
Sry, Sry3b2, Syf2, Tcf12, Tcf15, Tcp11l2, Tert, Tfip11, Thoc6, Thoc7, Timm50, Tmem179b, Topors, U2af1, U2af1l4, U2af2, Ush1g, Usp36, Vps72, Wtap, Ylpm1, Zc3h11a, Zcchc12, Zfp106, Zfp821

Genes annotated directly: located in, ISO (152):
Grk5, Radx, H1f4, Atpaf2, Cdc34, Sirt7, Eaf1, Myocd, Morf4l1, Fastk, Npm1, Cdc40, Etaa1, Hexim2, Rad18, Rbbp6, Nsl1, Cbx4, Exosc7, Prx, Il15, H2ac23, Sf3a3, Taf5l1, Ncapg2,
Nr0b1, Cdyl, Nr1h4, S100pbp, Wrn, Hist1h2ai, Cdc25c, Ddx42, Litaf, Rnf113a1, Rbm10, Snrpa1, Esx1, Scaper, Sgk1, Hist1h2an, Sap18, LOC100910554, H2ac4, Mnda, S100a11, Prkaa2, H2ax, Banp, Pasd1,
Isy1, Bclaf3, Hist1h2af, Baz2a, Mef2c, Gatad2a, Smc5, Ascc2, H2ac25, Alyref, Hist1h2ac, Eif4enif1, Hp1bp3, Gadd45a, Ik, Clk2, Chd5, Nuak2, Aff2, Unc45a, Snw1, Msx2, H2ac20, Nrip1, Sde2,
Pabpn1, Fam76b, Ruvbl1, Wbp11, Cry2, Gpatch2, Atrx, Gtf2h4, Cactin, Gatad2b, Gli2, LOC134486336, Cnot7, Nr4a1, Sap130, Adamts4, Zfp217, Thoc1, Itpkc, Hist2h2aa2, H2ac12, Nr4a2, hist1h2ail2, Ppie, Klf15,
Hdac4, Rbm25, Rad54l2, Tkt, Hist1h2al1, Virma, Gcnt1, Ubash3a, Srrm2, Nr2f6, Limk1, Prkaca, Thap7, Ap5z1, Srsf11, Mapk9, Mecom, Jade1, Snrpb2, H2ac18, Cd2bp2, Lmna, H2ac1, Zc3h18, Dgkz,
Ak6, Cwc25, Ar, Mrtfb, Mapk14, Gsc, Zbtb18, Ehmt2, Zfp446, Fam107a, Gtf2h2, Eloa, Whr1, H2ac10, Bard1, Lhpp, LOC134485936, Smurf2, Cd274, Cwc15, Zfp638, Hbp1, Nfatc4, Srek1, H2ac21,
H2aj, Hist1h2ah

Genes annotated directly: located in, IEA (30):
Api5, Arl6ip4, Cop1, Ctr9, Eif4e1b, ENSRNOG00000066862, Linc00176, LOC120102380, LOC134479415, LOC134479416, LOC134479417, LOC134479418, LOC134479419, Luc7l-ps3, Maml2, Nek6, Pias1, Prpf18, Prpf40b, Psme4, Rbm27, Ring1, Rnps1, Sry3, Sry3A,
Sry3B1, Sry3C, Tenm1, Thoc3, Toe1

Genes annotated directly: located in, ISS; IEA; ISO (52):
- Cirsr (corepressor of RBPJ and splicing regulator)
- Nsrp1
- Pou4f2 (POU class 4 homeobox 2)
- Plrg1 (pleiotropic regulator 1)
- Srp54a (signal recognition particle 54A)
- Thrap3 (thyroid hormone receptor associated protein 3)
- Sel1l2 (SEL1L2 adaptor subunit of SYVN1 ubiquitin ligase)
- Inppl1 (inositol polyphosphate phosphatase-like 1)
- Dyrk3 (dual specificity tyrosine phosphorylation regulated kinase 3)
- Nxf1
- Hif1a (hypoxia inducible factor 1 subunit alpha)
- Trim69 (tripartite motif-containing 69)
- Dusp11 (dual specificity phosphatase 11)
- Prpf6 (pre-mRNA processing factor 6)
- Hipk1 (homeodomain interacting protein kinase 1)
- Ascc3 (activating signal cointegrator 1 complex subunit 3)
- Zbtb16 (zinc finger and BTB domain containing 16)
- Pip5k1a (phosphatidylinositol-4-phosphate 5-kinase, type 1, alpha)
- Hif3a (hypoxia inducible factor 3 subunit alpha)
- Eif4a3 (eukaryotic translation initiation factor 4A3)
- Rsrc1 (arginine and serine rich coiled-coil 1)
- Apex1 (apurinic/apyrimidinic endodeoxyribonuclease 1)
- Fto (FTO, alpha-ketoglutarate dependent dioxygenase)
- Arglu1 (arginine and glutamate rich 1)
- Wt1 (WT1 transcription factor)
- Phf5a (PHD finger protein 5A)
- Epas1 (endothelial PAS domain protein 1)
- Casc3 (CASC3 exon junction complex subunit)
- Srsf6 (serine and arginine rich splicing factor 6)
- Meox2 (mesenchyme homeobox 2)
- Pqbp1 (polyglutamine binding protein 1)
- Dazap2 (DAZ associated protein 2)
- Ythdc1 (YTH N6-methyladenosine RNA binding protein C1)
- Nono (non-POU domain containing, octamer-binding)
- Habp4 (hyaluronan binding protein 4)
- Ddx46 (DEAD-box helicase 46)
- Wbp4 (WW domain binding protein 4)
- Smndc1 (survival motor neuron domain containing 1)
- Sumo1 (small ubiquitin-like modifier 1)
- Cby1 (chibby 1, beta catenin antagonist)
- Sarnp (SAP domain containing ribonucleoprotein)
- Zfp830 (zinc finger protein 830)
- Atf4 (activating transcription factor 4)
- Eif4e (eukaryotic translation initiation factor 4E)
- Patl1 (PAT1 homolog 1, processing body mRNA decay factor)
- Ogg1 (8-oxoguanine DNA glycosylase)
- Pias3 (protein inhibitor of activated STAT, 3)
- Sdcbp2 (syndecan binding protein 2)
- Crnkl1 (crooked neck pre-mRNA splicing factor 1)
- Pspc1 (paraspeckle component 1)
- Apbb1 (amyloid beta precursor protein binding family B member 1)
- Dhx36 (DEAH-box helicase 36)

Genes annotated directly: is active in, IBA (6):
- Fam76a (family with sequence similarity 76, member A)
- Rbm4b (RNA binding motif protein 4B)
- Srsf12 (serine and arginine rich splicing factor 12)
- Srsf19 (serine and arginine rich splicing factor 19)
- Srsf7 (serine and arginine rich splicing factor 7)
- Srsf9 (serine and arginine rich splicing factor 9)

Genes annotated directly: is active in, IBA | located in, ISS; IEA; ISO (5):
- Alkbh5 (alkB homolog 5, RNA demethylase)
- Fyttd1 (forty-two-three domain containing 1)
- Plcb1 (phospholipase C beta 1)
- Srsf5 (serine and arginine rich splicing factor 5)
- Tut1 (terminal uridylyl transferase 1, U6 snRNA-specific)

Genes annotated directly: is active in, IBA | located in, IEA; ISO (4):
Chtop Poldip3 Srsf1 Pnisr

Genes annotated directly: is active in, IBA | located in, ISO (6):
Akap17a Hspb3 Rbm14 Rmi2 Snurf Zc3h13

Genes annotated directly: located in, ISS; ISO (6):
Hspa1b, Prpf4b, Basp1, Nr3c1, Prpf19, Hspa1a

Genes annotated directly: located in, ISS; IEA (5):
- LOC134484451 (sex-determining region Y protein-like)
- Smu1 (SMU1, DNA replication regulator and spliceosomal factor)
- Sry2 (sex-determining region Y protein 2)
- Sry4 (sex-determining region Y protein 4)
- Eaf2 (ELL associated factor 2)

GO term: nuclear speck
A discrete extra-nucleolar subnuclear domain, 20-50 in number, in which splicing factors are seen to be localized by immunofluorescence microscopy.
Identifier: GO:0016607
Synonyms: nuclear speckle; nuclear speckles; splicing speckle
Parent terms: is a nuclear ribonucleoprotein granule
